# Human rhinovirus A59 1B (VP2)

Organism: Homo sapiens
Source: Enrichr library Virus-Host PPI P-HIPSTer 2020
Set type: human proteins that interact, or are predicted to interact, with a virus or viral protein
Resource: http://phipster.org/

Genes (29):
- ITGA4 (integrin subunit alpha 4)
- YWHAZ (tyrosine 3-monooxygenase/tryptophan 5-monooxygenase activation protein zeta)
- CFHR4 (complement factor H related 4)
- ELAVL1 (ELAV like RNA binding protein 1)
- FN1 (fibronectin 1)
- STAT3 (signal transducer and activator of transcription 3)
- NPM1 (nucleophosmin 1)
- C4BPA (complement component 4 binding protein alpha)
- YWHAE (tyrosine 3-monooxygenase/tryptophan 5-monooxygenase activation protein epsilon)
- SELE (selectin E)
- YWHAH (tyrosine 3-monooxygenase/tryptophan 5-monooxygenase activation protein eta)
- CD55 (CD55 molecule (Cromer blood group))
- CSMD1 (CUB and Sushi multiple domains 1)
- SRC (SRC proto-oncogene, non-receptor tyrosine kinase)
- YWHAB (tyrosine 3-monooxygenase/tryptophan 5-monooxygenase activation protein beta)
- SFN (stratifin)
- BRCA1 (BRCA1 DNA repair associated)
- STAT1 (signal transducer and activator of transcription 1)
- CSNK2A1 (casein kinase 2 alpha 1)
- YWHAG (tyrosine 3-monooxygenase/tryptophan 5-monooxygenase activation protein gamma)
- SELP (selectin P)
- SVEP1 (sushi, von Willebrand factor type A, EGF and pentraxin domain containing 1)
- CD46 (CD46 molecule)
- GRB2 (growth factor receptor bound protein 2)
- YWHAQ (tyrosine 3-monooxygenase/tryptophan 5-monooxygenase activation protein theta)
- ESR1 (estrogen receptor 1)
- APP (amyloid beta precursor protein)
- CSMD3 (CUB and Sushi multiple domains 3)
- BAG3 (BAG cochaperone 3)
